Organism: Aspergillus nidulans FGSC A4
Source: Gene Ontology annotations
Aspect: biological process
Evidence codes: IBA biological aspect of ancestor; IEA electronic annotation

Genes annotated directly (4):
- ANIA_00819 (putative BAP31 domain protein): involved in, IBA
- ANIA_07721 (translocon subunit SEC61): involved in, IEA
- cdc48 (AAA family ATPase CDC48): involved in, IBA
- npl4 (nuclear protein localization protein 4): involved in, IEA

GO term: retrograde protein transport, ER to cytosol
The directed movement of unfolded or misfolded proteins from the endoplasmic reticulum to the cytosol through the translocon.
Identifier: GO:0030970
Synonyms: protein dislocation from ER; protein retrotranslocation, ER to cytosol; retrograde protein transport, endoplasmic reticulum to cytosol
Parent terms: is a protein transport; part of ERAD pathway
